Organism: Homo sapiens
Source: Probes & Drugs

Targets (4):
- ABL1 (ABL proto-oncogene 1, non-receptor tyrosine kinase): biochemical pActivity 6.34
- HCK (HCK proto-oncogene, Src family tyrosine kinase): biochemical pActivity 7.26
- SRC (SRC proto-oncogene, non-receptor tyrosine kinase): cellular pActivity 9.0
- PTK6 (protein tyrosine kinase 6): biochemical pActivity 7.26

Compound: PD084752
